Gene list: hsa-miR-1261
Species: Homo sapiens
Database: Harmonizome dataset TargetScan Predicted Nonconserved microRNA Targets
Description: microRNA 1261. microRNAs (miRNAs) are short (20-24 nt) non-coding RNAs that are involved in post-transcriptional regulation of gene expression in multicellular organisms by affecting both the stability and translation of mRNAs. miRNAs are transcribed by RNA polymerase II as part of capped and polyadenylated primary transcripts (pri-miRNAs) that can be either protein-coding or non-coding. The primary transcript is cleaved by the Drosha ribonuclease III enzyme to produce an approximately 70-nt stem-loop precursor miRNA (pre-miRNA), which is further cleaved by the cytoplasmic Dicer ribonuclease to generate the mature miRNA and antisense miRNA star (miRNA*) products. The mature miRNA is incorporated into a RNA-induced silencing complex (RISC), which recognizes target mRNAs through imperfect base pairing with the miRNA and most commonly results in translational inhibition or destabilization of the target mRNA. The RefSeq represents the predicted microRNA stem-loop. [provided by RefSeq, Sep 2009] (NCBI Entrez Gene Database, 100302228)
Link: http://www.targetscan.org/cgi-bin/targetscan/vert_70/targetscan.cgi?mirg=hsa-miR-1261
Set type: microRNA
Association: target gene-microRNA associations predicted using nonconserved miRNA seed sequences
Measurement: association by computational motif search

Genes (299):
B3GALNT2 RBL1 PTHLH SNX16 ZNF781 ADGRL4 GAS2 GABARAPL2 KLHDC10 ZCWPW2 UBE2V2 NAIP ARHGAP5 REC114 TRMT9B PCDH15 TEX29 SIGLEC14 PROSER1 TMEM87A PTPRC EYA1 GZF1 NPY2R PPIL3
UBE2L3 MRPL32 C8orf34 SH3D19 ITGAL C1orf141 NDUFV3 MRPL43 NRIP1 CNTN4 PRKCB ESYT3 DMRTC2 TMEFF1 AGK ANKIB1 NXPE3 TRIM2 HACE1 MSANTD3-TMEFF1 AHNAK USP1 PCOLCE ITGA1 DLAT
ZDHHC7 TAF4B TMED10 ADCY9 NR4A3 MKLN1 MTMR9 SNRNP27 MTMR7 SEC61A2 BTBD9 SLC16A14 CHEK1 KCNV1 GALK2 DAPK1 TFPI TRAF5 SACM1L WDR7 C18orf54 FCGR3B CCDC121 NARS1 ITPRID2
FBXO4 CCR1 LILRA3 ABCC4 C9orf57 SLC39A13 THAP6 IRS1 CCT6A PPP1CB ABCB5 STIM2 BCL2L15 KIF3A MRPL17 FANCL CBX3 ICE2 RNF6 DPH3P1 OLAH UBL4A METTL4 FNDC11 SAMD9L
THBS1 ATP2C1 TIAL1 PUS10 ARHGAP28 TSPAN33 RSU1 ZNF677 TCIM MSR1 REG1B STEEP1 GDAP2 DRD1 NECTIN4 NRG1 VPS26C ZSWIM6 TMEM260 UCP3 SEPTIN3 CEP55 CIMIP6 MPP3 FGF2
IFNA2 ZNF569 MICAL3 SRPK2 FCGR3A PIP4P2 DEPDC1 AK9 TIGAR DCAF4 NDUFAF6 ZNF709 MIR646HG DAZ2 DAZ1 WWP2 DAZ3 STK24 MTO1 CCDC144NL DLX4 DUSP6 ACVR2A SEPTIN7 ADIPOQ
KPNA3 DAZ4 TMEM132E-DT CREG2 ADAM28 TASL KIAA1328 XIAP TRNAU1AP SLC17A8 DPH6 ESM1 ENTPD7 RWDD2B CREBL2 CASP7 IFT54 CPLANE1 SS18L1 DOCK1 RNF111 PRH2 CTAGE1 NUTM2D MIS18BP1
DIRC1 COL4A6 DSEL ZCCHC4 ZNF585B E2F6 CCPG1 ARHGEF35 CCDC122 GASK1B IFIT1B IKBIP ST13 CERS6 NCAM2 DDX50 MAML1 EMCN VSIG10L FGA JKAMP PRAMEF1 AFAP1L2 ZNF548 CCDC82
B2M TMEM69 MCIDAS MTMR12 SNRPB2 PRSS12 PGR MUM1 ACVR1 AVIL ITK SNX10 MAP6D1 AMFR NBR1 RIPOR2 KIAA0040 CARD8 FBXO8 TCAF2 SYCP2L COX20 APEX1 TNKS KRR1
SYT4 FBXW8 TESMIN CHMP3 PHF20L1 GCSH IKZF3 ZKSCAN3 RNF103-CHMP3 RBM28 TWSG1 IDI2 VMA21 MRTFB SERAC1 OCLN KLRD1 HPSE PER3 CLN3 RAB11FIP2 LOC400736 PRAMEF14 TRABD2A RBMS1
DDI1 STON1 ADAM7 EPG5 TEDDM1 KRABD4 TACR1 SCP2D1 SNX21 SGIP1 AMACR MED4 ZPBP2 KDELR3 PGAM1 WWC3 C5orf15 PABPC5 OTUD7B ACRV1 CCNT2 ANGEL2 NAB1 MMS22L NADK2
LATS2 ARID1B EPAS1 RAB5IF ZNF614 PGAM4 HOMER1 ASTN2 TDRD6 F11R POLR1G RASL12 MTPAP MXD1 LAMTOR3 PDE10A SSPN ZC2HC1C ZNF273 FAM81A SLC22A4 THEMIS YME1L1 GLIPR1L2
